TG(18:1(9Z)/20:2n6/20:5(5Z,8Z,11Z,14Z,17Z))
Homo sapiens, Harmonizome dataset HMDB Metabolites of Enzymes

Link: http://www.hmdb.ca/metabolites/HMDB50057
Set type: metabolite
Association: protein-metabolite associations by manual literature curation
Measurement: association by literature curation

Genes (34):
- CPT1A (carnitine palmitoyltransferase 1A)
- MTTP (microsomal triglyceride transfer protein)
- LIPE (lipase E, hormone sensitive type)
- LPL (lipoprotein lipase)
- APOE (apolipoprotein E)
- MOGAT1 (monoacylglycerol O-acyltransferase 1)
- PNLIPRP1 (pancreatic lipase related protein 1)
- CPT2 (carnitine palmitoyltransferase 2)
- MOGAT2 (monoacylglycerol O-acyltransferase 2)
- P4HB (prolyl 4-hydroxylase subunit beta)
- PNLIP (pancreatic lipase)
- PNPLA4 (patatin like domain 4, phospholipase and triacylglycerol lipase)
- APOA5 (apolipoprotein A5)
- PNLIPRP2 (pancreatic lipase related protein 2 (gene/pseudogene))
- CEL (carboxyl ester lipase)
- APOB (apolipoprotein B)
- CD36 (CD36 molecule (CD36 blood group))
- LIPF (lipase F, gastric type)
- LIPA (lipase A, lysosomal acid type)
- APOA4 (apolipoprotein A4)
- SLC27A1 (solute carrier family 27 member 1)
- DGAT1 (diacylglycerol O-acyltransferase 1)
- CETP (cholesteryl ester transfer protein)
- MOGAT3 (monoacylglycerol O-acyltransferase 3)
- APOC3 (apolipoprotein C3)
- PLB1 (phospholipase B1)
- DGAT2 (diacylglycerol O-acyltransferase 2)
- CPT1B (carnitine palmitoyltransferase 1B)
- LIPG (lipase G, endothelial type)
- PNPLA3 (patatin like domain 3, 1-acylglycerol-3-phosphate O-acyltransferase)
- APOA1 (apolipoprotein A1)
- CES1 (carboxylesterase 1)
- LIPC (lipase C, hepatic type)
- MGLL (monoglyceride lipase)
